Organism: Candida albicans SC5314
Source: Gene Ontology annotations
Aspect: biological process
Evidence codes: IBA biological aspect of ancestor; IEA electronic annotation

Genes annotated directly (2):
- CAALFM_CR03730CA (uncharacterized protein): involved in, IBA
- CAALFM_C113490CA (uncharacterized protein): involved in, IBA

Genes annotated directly: acts upstream of or within, IEA (8):
CAALFM_C104980CA ENA21 VCX1 CAALFM_C406770WA CAALFM_CR06230WA CAALFM_CR10800CA ZRC1 ENA2

Further genes annotated to more specific terms (93):
- ALR1 (Mg(2+) transporter)
- ALS3 (adhesin ALS3)
- ATP1 (F1F0 ATP synthase subunit alpha)
- ATP2 (F1F0 ATP synthase subunit beta)
- ATP9 (ATPase subunit 9)
- ATX1 (copper metallochaperone)
- CAALFM_C109780CA (putative ferric-chelate reductase)
- CAALFM_C110750CA (H(+)-transporting V0 sector ATPase subunit e)
- CAALFM_C111020WA (uncharacterized protein)
- CAALFM_C113280CA (H(+)-transporting V0 sector ATPase subunit c'')
- CAALFM_C203530WA (putative metalloreductase)
- CAALFM_C204750WA (uncharacterized protein)
- CAALFM_C210720CA (uncharacterized protein)
- CAALFM_C300390WA (Mn(2+) transporter)
- CAALFM_C301680CA (uncharacterized protein)
- CAALFM_C306710WA (uncharacterized protein)
- CAALFM_C400820WA (uncharacterized protein)
- CAALFM_C602150CA (uncharacterized protein)
- CAALFM_C700430WA (putative ferric-chelate reductase)
- CAALFM_CR06870CA (uncharacterized protein)
- CAALFM_CR07300WA (uncharacterized protein)
- CCC2 (Cu(2+)-transporting P-type ATPase)
- CCH1 (Cch1p)
- CFL1 (Cfl1p)
- CFL11 (Cfl11p)
- CFL2 (Cfl2p)
- CFL4 (ferric/cupric-chelate reductase)
- CFL5 (ferric-chelate reductase)
- CNH1 (Cnh1p)
- CRP1 (Crp1p)
- CSA2 (Csa2p)
- CTR1 (high-affinity Cu transporter)
- CTR2 (low-affinity Cu transporter)
- CUP5 (H(+)-transporting V0 sector ATPase subunit c)
- FESUR1 (Fesur1p)
- FET3 (ferroxidase)
- FET31 (Fet31p)
- FET33 (putative oxidoreductase)
- FET34 (ferroxidase)
- FET99 (Fet99p)
- FIG1 (Fig1p)
- FLC1 (putative flavin adenine dinucleotide transporter)
- FLC2 (flavin adenine dinucleotide transporter)
- FLC3 (Flc3p)
- FRE10 (Fre10p)
- FRE3 (Fre3p)
- FRE7 (Fre7p)
- FRE9 (Fre9p)
- FRP1 (Frp1p)
- FRP2 (Frp2p)
- FTH1 (Fth1p)
- FTH2 (Fth2p)
- FTR1 (high-affinity iron permease)
- FTR2 (Ftr2p)
- GDT1 (putative ribosome biosynthesis protein)
- HAK1 (Hak1p)
- IRF1
- MID1 (Mid1p)
- MNN2 (Mnn2p)
- MNR2 (putative Mg(2+) transporter)
- MRS2 (Mrs2p)
- MRS4 (Fe(2+) transporter)
- NAD4 (NADH dehydrogenase subunit 4)
- NAD5 (NADH dehydrogenase subunit 5)
- NHX1 (bifunctional K:H/Na:H antiporter)
- PMA1 (H(+)-exporting P2-type ATPase)
- PMC1 (calcium-transporting ATPase)
- PMR1 (Ca(2+)/Mn(2+)-transporting P-type ATPase)
- PRA1 (Pra1p)
- RCH1 (Rch1p)
- SIT1 (siderophore transporter)
- SMF11
- SMF12 (divalent metal ion transporter)
- SMF13
- SMF3 (putative divalent metal ion transporter)
- STV1 (Stv1p)
- TFP1 (H(+)-transporting V1 sector ATPase subunit A)
- TOK1 (Tok1p)
- TRK1 (Trk1p)
- VMA10 (H(+)-transporting V1 sector ATPase subunit G)
- VMA11 (H(+)-transporting V0 sector ATPase subunit c')
- VMA13 (H(+)-transporting V1 sector ATPase subunit H)
- VMA2 (H(+)-transporting V1 sector ATPase subunit B)
- VMA4 (H(+)-transporting V1 sector ATPase subunit E)
- VMA5 (H(+)-transporting V1 sector ATPase subunit C)
- VMA6
- VMA7 (H(+)-transporting V1 sector ATPase subunit F)
- VPH1 (H(+)-transporting V0 sector ATPase subunit a)
- YVC1 (Yvc1p)
- ZCF20 (Zcf20p)
- ZRT101
- ZRT2 (low-affinity Zn(2+) transporter)
- ZRT3

GO term: monoatomic cation transport
The directed movement of a monoatomic cation, into, out of or within a cell, or between cells, by means of some agent such as a transporter or pore. Monatomic cations (also called simple cations) are positively charged ions consisting of exactly one atom.
Identifier: GO:0006812
Parent terms: is a monoatomic ion transport
Child terms with annotated genes: metal ion transport (78); monoatomic cation transmembrane transport (67)
